GO term: dolichyl-diphosphooligosaccharide-protein glycotransferase activity
Species: Dictyostelium discoideum
Database: Gene Ontology annotations
Description: Catalysis of the reaction: dolichyl diphosphooligosaccharide + protein L-asparagine = dolichyl diphosphate + a glycoprotein with the oligosaccharide chain attached by glycosylamine linkage to protein L-asparagine.
Identifier: GO:0004579
Synonyms: asparagine N-glycosyltransferase activity; dolichyl-diphosphooligosaccharide-protein glycosyltransferase activity; dolichyl-diphosphooligosaccharide:protein-L-asparagine oligopolysaccharidotransferase activity; dolichyldiphosphooligosaccharide-protein glycosyltransferase activity; dolichyldiphosphooligosaccharide-protein oligosaccharyltransferase activity; dolichyldiphosphoryloligosaccharide-protein oligosaccharyltransferase activity
Parent terms: is a oligosaccharyl transferase activity
Aspect: molecular function
Evidence codes: IBA biological aspect of ancestor; IEA electronic annotation; ISS sequence or structural similarity

Genes annotated directly (2):
- ost3 (dolichyl-diphosphooligosaccharide-protein glycotransferase): enables, ISS
- stt3 (dolichyl-diphosphooligosaccharide-protein glycotransferase): enables, IEA; ISS; IBA
